# 47 XYY syndrome

Organism: Homo sapiens
Source: Enrichr library Rare Diseases AutoRIF Gene Lists
Set type: genes associated with a disease
Resource: https://amp.pharm.mssm.edu/geneshot/

Genes (14):
SRY, VAMP7, SACS, NLGN4Y, PTPN11, NLGN4X, PGD, KYNU, RARA, MAGEA4, AMH, SHOX, SCT, PML
